artery disease
Homo sapiens, Harmonizome dataset DISEASES Curated Gene-Disease Association Evidence Scores

A vascular disease that is located_in an artery. (Human Disease Ontology, DOID_0050828)

Set type: disease
Association: gene-disease associations by integrating evidence from manual literature curation
Measurement: association by literature curation

Genes (21):
- CORIN (corin, serine peptidase)
- STOX1 (storkhead box 1)
- FBN1 (fibrillin 1)
- ACTA2 (actin alpha 2, smooth muscle)
- MYH11 (myosin heavy chain 11)
- APOA1 (apolipoprotein A1)
- EPHX1 (epoxide hydrolase 1)
- LDLRAP1 (low density lipoprotein receptor adaptor protein 1)
- ABCA1 (ATP binding cassette subfamily A member 1)
- TGFBR1 (transforming growth factor beta receptor 1)
- PRKG1 (protein kinase cGMP-dependent 1)
- COL3A1 (collagen type III alpha 1 chain)
- SMAD3 (SMAD family member 3)
- CETP (cholesteryl ester transfer protein)
- RSAD2 (radical S-adenosyl methionine domain containing 2)
- TGFBR2 (transforming growth factor beta receptor 2)
- LPA (lipoprotein(a))
- APOB (apolipoprotein B)
- APOBR (apolipoprotein B receptor)
- MYLK (myosin light chain kinase)
- TGFB2 (transforming growth factor beta 2)
